# regulation of presynapse organization

Organism: Homo sapiens
Source: SynGO expert annotations, shown on human orthologs

Genes annotated directly (2):
- NLGN1 (neuroligin 1): (Intact tissue, Cultured neurons, Non-neuronal tissue, Over-expression, Antagonist / agonist, Electron Microscopy, Confocal) PMID 10892652
- CACNA2D3 (calcium voltage-gated channel auxiliary subunit alpha2delta 3): (Cultured neurons, Over-expression, Super resolution) PMID 30683685

Identifier: GO:0099174
Parent terms: under presynapse organization
